Gene list: trovafloxacin
Species: Homo sapiens
Database: Harmonizome dataset CTD Gene-Chemical Interactions
Link: http://ctdbase.org/detail.go?type=chem&acc=C080163
Set type: chemical
Association: gene-chemical associations by manual literature curation
Measurement: association by literature curation

Genes (16):
- CASP3 (caspase 3)
- CASP8 (caspase 8)
- CASP9 (caspase 9)
- CCL2 (C-C motif chemokine ligand 2)
- CXCL1 (C-X-C motif chemokine ligand 1)
- CXCL2 (C-X-C motif chemokine ligand 2)
- F2 (coagulation factor II, thrombin)
- FGA (fibrinogen alpha chain)
- IFNG (interferon gamma)
- IL18 (interleukin 18)
- IL1A (interleukin 1 alpha)
- IL1B (interleukin 1 beta)
- IL6 (interleukin 6)
- SELE (selectin E)
- SERPINE1 (serpin family E member 1)
- TNF (tumor necrosis factor)
